# Monkeypox virus putative ATPase

Organism: Homo sapiens
Source: Enrichr library Virus-Host PPI P-HIPSTer 2020
Set type: human proteins that interact, or are predicted to interact, with a virus or viral protein
Resource: http://phipster.org/

Genes (12):
ABCC8, ABCC4, ABCC5, ABCB4, ABCB9, ABCB1, ABCB5, ABCB8, ABCC6, CHTF18, ABCB11, VCP
